# isocitrate dehydrogenase (NADP+) activity

Organism: Saccharomyces cerevisiae S288C
Source: Gene Ontology annotations
Aspect: molecular function
Evidence codes: IBA biological aspect of ancestor; IDA direct assay; IEA electronic annotation; IMP mutant phenotype; RCA reviewed computational analysis

Catalysis of the reaction: isocitrate + NADP+ = 2-oxoglutarate + CO2 + NADPH.

Genes annotated directly (3):
- IDP1 (isocitrate dehydrogenase (NADP(+)) IDP1): enables, IDA PMID:15574419; IMP PMID:8099357; IEA; IBA; 1 more
- IDP2 (isocitrate dehydrogenase (NADP(+)) IDP2): enables, IDA PMID:15574419; IEA; IBA; RCA (part of L-glutamate biosynthetic process; occurs in cytosol; has input D-threo-isocitrate(3-); has input NADP(3-); has output carbon dioxide)
- IDP3 (isocitrate dehydrogenase (NADP(+)) IDP3): enables, IDA PMID:9452501; IEA; IBA; RCA (part of L-glutamate biosynthetic process; occurs in cytosol; has input D-threo-isocitrate(3-); has input NADP(3-); has output carbon dioxide)

Identifier: GO:0004450
Synonyms: isocitrate (NADP) dehydrogenase activity; isocitrate (nicotinamide adenine dinucleotide phosphate) dehydrogenase activity; isocitrate dehydrogenase (NADP) activity; isocitrate dehydrogenase (NADP-dependent) activity; isocitrate:NADP+ oxidoreductase (decarboxylating); NADP isocitric dehydrogenase activity
Parent terms: is a isocitrate dehydrogenase [NAD(P)+] activity
